protein/peptide modification: decreased (Calcofluor White)
Saccharomyces cerevisiae S288C, Saccharomyces Genome Database phenotype annotations

Parent terms: is a protein/peptide modification: decreased

Genes whose perturbation gives this phenotype (2):
- SLT2 (mitogen-activated serine/threonine-protein kinase SLT2): null, classical genetics, decreased phosphorylation of Msg5p after calcofluor white-induced activation of the cell integrity p PMID:14703512
- MID2 (Mid2p): null, classical genetics, reduction in tyrosine phosphorylation of Mpk1p after exposure to calcofluor white compared to wt cel PMID:10348843
